Organism: Danio rerio
Source: Gene Ontology annotations
Aspect: molecular function
Evidence codes: IBA biological aspect of ancestor

Genes annotated directly (2):
- nudt3b (nudix (nucleoside diphosphate linked moiety X)-type motif 3b): enables, IBA
- nudt4a (nudix (nucleoside diphosphate linked moiety X)-type motif 4a): enables, IBA

GO term: inositol-5-diphosphate-1,2,3,4,6-pentakisphosphate diphosphatase activity
Catalysis of the reaction: 5-diphospho-1D-myo-inositol 1,2,3,4,6-pentakisphosphate + H2O = 1D-myo-inositol 1,2,3,4,5,6-hexakisphosphate + phosphate + H+.
Identifier: GO:0052845
Parent terms: is a inositol diphosphate pentakisphosphate diphosphatase activity
